Organism: Rattus norvegicus
Source: Rat Genome Database disease ontology annotations
Evidence codes: ISO sequence orthology

Genes annotated directly (5):
- Col1a2 (collagen type I alpha 2 chain): ISO from ClinVar PMID:24140640
- Ext1 (exostosin glycosyltransferase 1): ISO from ClinVar PMID:25741868
- Gck (glucokinase): ISO from ClinVar PMID:19790256
- Tgfb2 (transforming growth factor, beta 2): ISO from ClinVar PMID:25046559
- Tnxb (tenascin XB): ISO from ClinVar PMID:25741868

Disease: Shoulder Dislocation
Displacement of the HUMERUS from the SCAPULA.
Identifier: DOID:9001752
Synonyms: Glenohumeral Dislocation; glenohumeral dislocations; Glenohumeral Subluxation; Glenohumeral Subluxations; shoulder dislocations
Parent terms: is a Joint Dislocations; is a Shoulder Injuries
